Gene list: grn
Organism: Homo sapiens
Source: Harmonizome dataset GeneRIF Biological Term Annotations
Set type: biological term
Association: gene-biological term associations from literature-supported statements describing functions of genes
Measurement: association by literature curation
granulin. Granulins are a family of secreted, glycosylated peptides that are cleaved from a single precursor protein with 7.5 repeats of a highly conserved 12-cysteine granulin/epithelin motif. The 88 kDa precursor protein, progranulin, is also called proepithelin and PC cell-derived growth factor. Cleavage of the signal peptide produces mature granulin which can be further cleaved into a variety of active, 6 kDa peptides. These smaller cleavage products are named granulin A, granulin B, granulin C, etc. Epithelins 1 and 2 are synonymous with granulins A and B, respectively. Both the peptides and intact granulin protein regulate cell growth. However, different members of the granulin protein family may act as inhibitors, stimulators, or have dual actions on cell growth. Granulin family members are important in normal development, wound healing, and tumorigenesis. [provided by RefSeq, Jul 2008] (NCBI Entrez Gene Database, 2896)

Genes (10):
C9orf72, GRN, IFT74, MAPT, MIR107, MIR15A, RB1, SORT1, TARDBP, TMEM106B
